NDUFAF2 (Homo sapiens): relations recorded in curated interaction databases

NDUFAF2 interacts with AARS2 (BioGRID) [PMID 34079125]; ACAD9 (BioGRID) [PMID 32877691]; ACOT13 (BioGRID) [PMID 22939629]; AIFM1 (BioGRID) [PMID 34079125]; ARF6 (BioGRID) [PMID 34079125]; ASS1 (BioGRID) [PMID 35271311]; ATXN3 (IntAct/BioGRID) [PMID 26496610]; AUH (BioGRID) [PMID 32877691]; BSG (BioGRID) [PMID 34709727]; C15orf48 (BioGRID) [PMID 27499296]; C1QBP (BioGRID) [PMID 32877691]; C8orf82 (BioGRID) [PMID 32877691]; CALM1 (BioGRID) [PMID 35271311]; CALM2 (BioGRID) [PMID 35271311]; CALM3 (BioGRID) [PMID 35271311]; CAV1 (BioGRID) [PMID 34079125]; CBLN4 (IntAct/BioGRID) [PMID 28514442, 33961781]; CCDC90B (BioGRID) [PMID 32877691]; CDV3 (BioGRID) [PMID 22939629]; CFTR (IntAct) [PMID 36012204]; CHCHD1 (BioGRID) [PMID 32877691]; CHST15 (IntAct/BioGRID) [PMID 26496610]; CLIP1 (BioGRID) [PMID 35271311]; CLPP (BioGRID) [PMID 31056398, 32628020]; COQ2 (BioGRID) [PMID 27499296].
NDUFAF2 interacts with COQ9 (BioGRID) [PMID 27499296]; COX15 (BioGRID) [PMID 32877691]; COX4I1 (BioGRID) [PMID 34079125]; COX8A (BioGRID) [PMID 34079125]; CS (BioGRID) [PMID 32877691, 34079125]; CYB5B (IntAct/BioGRID) [PMID 32296183]; DNAJA3 (BioGRID) [PMID 33957083]; DNAJC15 (BioGRID) [PMID 33957083]; DNAJC19 (BioGRID) [PMID 33957083]; DNAJC28 (BioGRID) [PMID 33957083]; EMC4 (BioGRID) [PMID 27342126]; EXD2 (BioGRID) [PMID 32877691]; FASTKD2 (BioGRID) [PMID 32877691]; FASTKD5 (BioGRID) [PMID 32877691]; FHIP2B (IntAct) [PMID 34882091]; GATD3 (BioGRID) [PMID 32877691]; GFM1 (BioGRID) [PMID 32877691]; GFM2 (BioGRID) [PMID 32877691]; GRSF1 (BioGRID) [PMID 29395067, 32877691]; GSX1 (BioGRID) [PMID 33961781]; HEATR3 (BioGRID) [PMID 35271311]; HINT2 (BioGRID) [PMID 32877691]; HRAS (IntAct/BioGRID) [PMID 30194290, 30639242]; HSCB (BioGRID) [PMID 33957083]; HSP90AA1 (BioGRID) [PMID 33961781].
NDUFAF2 interacts with HSPD1 (IntAct/BioGRID) [PMID 29568061]; IMMP1L (IntAct/BioGRID) [PMID 31617661]; IMMP2L (IntAct/BioGRID) [PMID 31617661]; KRAS (IntAct/BioGRID) [PMID 30194290, 30639242, 34079125]; LAMP2 (BioGRID) [PMID 34079125]; LAMTOR1 (BioGRID) [PMID 34079125]; LAT (IntAct/BioGRID) [PMID 32296183]; LMNB1 (BioGRID) [PMID 35271311]; LONP1 (BioGRID) [PMID 32877691]; LPAR3 (IntAct/BioGRID) [PMID 32296183]; LRPPRC (BioGRID) [PMID 32877691]; MCU (BioGRID) [PMID 32877691]; MCUB (BioGRID) [PMID 32877691]; MDH2 (BioGRID) [PMID 32877691]; METTL15 (BioGRID) [PMID 32877691]; METTL17 (BioGRID) [PMID 32877691]; MGST3 (IntAct) [PMID 29568061]; MRM1 (BioGRID) [PMID 29568061]; MRPL11 (BioGRID) [PMID 32877691]; MRPL58 (BioGRID) [PMID 32877691]; MRPS26 (BioGRID) [PMID 32877691]; MRRF (BioGRID) [PMID 32877691]; MTERF3 (BioGRID) [PMID 32877691]; MTG1 (BioGRID) [PMID 32877691]; MTG2 (BioGRID) [PMID 32877691].
NDUFAF2 interacts with MTIF2 (BioGRID) [PMID 32877691]; MTIF3 (BioGRID) [PMID 32877691]; MTNAP1 (BioGRID) [PMID 32877691]; MTRES1 (BioGRID) [PMID 32877691]; MTRF1 (BioGRID) [PMID 32877691]; MTRF1L (BioGRID) [PMID 32877691]; MTRFR (BioGRID) [PMID 32877691]; NDUFA4 (BioGRID) [PMID 27499296]; NDUFA7 (BioGRID) [PMID 33961781]; NDUFB8 (BioGRID) [PMID 33961781]; NDUFB9 (BioGRID) [PMID 33961781]; NDUFV2 (BioGRID) [PMID 33961781]; NDUFV3 (BioGRID) [PMID 33961781]; NRAS (IntAct/BioGRID) [PMID 30194290]; OPTN (IntAct) [PMID 20195357]; OTC (BioGRID) [PMID 32877691]; PARL (IntAct/BioGRID) [PMID 31617661]; PDHA1 (BioGRID) [PMID 34079125]; PDK1 (IntAct/BioGRID) [PMID 29568061]; PHGDH (BioGRID) [PMID 35271311]; PMPCA (BioGRID) [PMID 32877691]; PMPCB (BioGRID) [PMID 32877691]; PPIF (BioGRID) [PMID 22939629]; PTPMT1 (BioGRID) [PMID 27499296]; RHOB (BioGRID) [PMID 34079125].
NDUFAF2 interacts with RHOG (BioGRID) [PMID 31871319]; RPS24 (BioGRID) [PMID 22939629]; RPS26 (BioGRID) [PMID 22939629]; RPUSD3 (BioGRID) [PMID 32877691]; RPUSD4 (BioGRID) [PMID 32877691]; RTN4 (BioGRID) [PMID 35271311]; SEC22B (IntAct/BioGRID) [PMID 32296183]; SEC61B (BioGRID) [PMID 32788342]; SLIRP (BioGRID) [PMID 32877691]; SMIM1 (IntAct/BioGRID) [PMID 32296183]; SON (BioGRID) [PMID 22939629]; SPG21 (IntAct/BioGRID) [PMID 32296183]; SSBP1 (BioGRID) [PMID 32877691]; STX8 (IntAct/BioGRID) [PMID 32296183]; SUGP2 (BioGRID) [PMID 22939629]; SURF1 (BioGRID) [PMID 32877691]; TACO1 (BioGRID) [PMID 32877691]; TAGLN (IntAct) [PMID 32774160]; TBRG4 (BioGRID) [PMID 32877691]; TFAM (BioGRID) [PMID 32877691]; TMEM201 (IntAct/BioGRID) [PMID 32296183]; TMEM70 (BioGRID) [PMID 32877691]; TMEM97 (IntAct/BioGRID) [PMID 32296183]; TRAP1 (BioGRID) [PMID 34079125]; TRIM67 (BioGRID) [PMID 36215168].
NDUFAF2 interacts with TRMT61B (IntAct/BioGRID) [PMID 29568061]; TRUB2 (BioGRID) [PMID 32877691]; TSFM (BioGRID) [PMID 32877691]; TUFM (BioGRID) [PMID 32877691]; VIRMA (BioGRID) [PMID 29507755]; VWA8 (BioGRID) [PMID 32877691]; ZRANB1 (BioGRID) [PMID 35944360].